GO term: GDP-mannose biosynthetic process
Species: Candida dubliniensis CD36
Database: Gene Ontology annotations
Description: The chemical reactions and pathways resulting in the formation of GDP-mannose, a substance composed of mannose in glycosidic linkage with guanosine diphosphate.
Identifier: GO:0009298
Synonyms: GDP-mannose anabolism; GDP-mannose biosynthesis; GDP-mannose formation; GDP-mannose synthesis
Parent terms: is a nucleotide-sugar biosynthetic process; is a GDP-mannose metabolic process
Aspect: biological process
Evidence codes: IEA electronic annotation

Genes annotated directly (1):
- PMM1 (phosphomannomutase): acts upstream of or within, IEA
